Organism: Bos taurus
Source: Gene Ontology annotations
Aspect: molecular function
Evidence codes: EXP inferred from experiment; IBA biological aspect of ancestor; IEA electronic annotation

Genes annotated directly (4):
- DNASE1L3: enables, IBA
- DNASE1L1: enables, IBA
- DNASE1: enables, EXP PMID:3352748; EXP PMID:4976790; EXP PMID:5166750; IEA; 1 more
- DICER1 (dicer 1, ribonuclease III): enables, IBA

GO term: deoxyribonuclease I activity
Catalysis of the endonucleolytic cleavage of DNA to 5'-phosphodinucleotide and 5'-phosphooligonucleotide end products.
Identifier: GO:0004530
Parent terms: is a DNA endonuclease activity, producing 5'-phosphomonoesters
